Organism: Homo sapiens
Source: Enrichr library DisGeNET
Set type: genes associated with a disease
Resource: https://www.disgenet.org

Genes (17):
VCP, SPG11, SPG7, RTN2, KIF5A, WASHC5, BSCL2, SACS, NIPA1, ATL1, HSPD1, SPAST, CYP7B1, FLVCR1, SAMD9L, DARS2, PDYN

Gene set: Impaired vibration sensation in the lower limbs
